T cell, Bladder, Bladder Cancer
Homo sapiens, CellMarker 2.0

Cell Ontology: CL:0000084
Papers: Cytotoxic T-cell-related gene expression signature predicts improved survival in muscle-invasive urothelial bladder cancer patients after radical cystectomy and adjuvant. Journal for immunotherapy of cancer 2020 (PMID 32448798) | Single-cell RNA sequencing highlights the role of inflammatory cancer-associated fibroblasts in bladder urothelial carcinoma. Nature communications 2020 (PMID 33033240)
Tissue: Bladder
Condition: Bladder Cancer

Marker genes (2):
- CD247 (CD247 molecule): reported as CD3Z; experiment (PMID 32448798)
- CD3D (CD3 delta subunit of T-cell receptor complex): experiment (PMID 33033240)
